Organism: Saccharomyces cerevisiae S288C
Source: Saccharomyces Genome Database phenotype annotations

Genes whose perturbation gives this phenotype (2):
- ARR1 (Arr1p): null, classical genetics PMID:9234670; null, classical genetics, similar results in S288C background; MIC 1.0 mM PMID:14978214
- ARR3 (Arr3p): null, classical genetics PMID:20530755

Phenotype: resistance to chemicals: decreased (sodium dihydrogen arsenate)
Parent terms: is a resistance to chemicals: decreased
